# Prediabetes syndrome

Organism: Homo sapiens
Source: Enrichr library DisGeNET
Set type: genes associated with a disease
Resource: https://www.disgenet.org

Genes (81):
PTPRN, RBP4, PCSK9, DPT, PNPLA2, UCP2, HLA-DRA, SLC2A4, CLOCK, IAPP, FNDC5, MIR192, ISG20, HRAS, IL6, KCNJ11, IL15, MIR23A, SIRT6, PPARG, PARD6A, PPARGC1A, MBL2, ATF6, MAPK8,
HSPA1A, TNF, IDE, SLCO1B1, IGF2BP2, APPL1, EEF1A2, RELB, MTNR1B, MIR193B, SGSM3, NUCB2, MIR126, TNFRSF4, LOC102723407, DACH1, GCK, UCP3, NRF1, ATN1, PGC, SIRT3, SLC4A8, FAAH, IFNL3,
TRBV20OR9-2, PTPRN2, SLC4A2, TP53, MFN2, PIK3CA, MLXIPL, IL2RA, MIR375, FTO, HSPA5, MTG1, PPARGC1B, HSPA1B, AZGP1, NFKB1, CALCA, AGT, UCP1, CAT, SLC30A8, CTLA4, CDKAL1, IFNG, GAD1,
CAPN10, TLR4, INS, GAD2, SLC30A10, TCF7L2
